Phenotype: normal astral microtubules
Species: Schizosaccharomyces pombe
Database: PomBase single-locus phenotype annotations
Description: A physical cellular phenotype observed in the vegetative growth phase of the life cycle in which the amount, distribution, and morphology of astral microtubules is normal (i.e. indistinguishable from wild type).
Identifier: FYPO:0005688
Synonyms: normal astral microtubules during vegetative growth; normal cytoplasmic astral microtubules
Parent terms: is a normal cytoplasmic microtubules during vegetative growth

Genes whose perturbation gives this phenotype (3):
- mto2 (gamma tubulin complex linker Mto2): mto2delta (deletion, cell growth assay) PMID:15800064
- dhc1 (dynein heavy chain, minus-end directed microtubule motor Dhc1): dhc1-d2 (unknown, Not assayed or wild type, microscopy) PMID:10366596
- pka1 (cAMP-dependent protein kinase catalytic subunit Pka1): pka1delta (deletion, microscopy) PMID:30973898
